Organism: Rattus norvegicus
Source: miEAA, SM2miR mature

microRNAs (4):
- rno-miR-9a-3p
- rno-miR-124-3p
- rno-miR-125b-5p
- rno-miR-9a-5p

microRNA set: All-trans-retinoic acid (ATRA)
